Phenotype: abolished protein localization to plasma membrane at cell division site during mitosis
Species: Schizosaccharomyces pombe
Database: PomBase single-locus phenotype annotations
Description: A cell phenotype observed in the vegetative growth phase of the life cycle in which the localization of a protein to the plasma membrane surrounding the cell division site is abolished during mitosis.
Identifier: FYPO:0007176
Synonyms: abolished protein localisation to plasma membrane at cell division site during mitosis; abolished protein localization in plasma membrane at cell division site during mitosis; abolished protein localization to cell membrane at cell division site during mitosis; abolished protein localization to plasma membrane at cell division site during mitosis during vegetative growth; abolished protein localization to plasma membrane at cell division site during mitotic nuclear division; protein localization to plasma membrane at cell division site abolished during mitosis
Parent terms: is a abolished protein localization to plasma membrane at cell division site during vegetative growth

Genes whose perturbation gives this phenotype (1):
- blt1 (ubiquitin domain-like protein Blt1): blt1delta (deletion, microscopy) PMID:31276301
